GO term: prolactin receptor binding
Species: Homo sapiens
Database: Gene Ontology annotations
Description: Binding to a prolactin receptor.
Identifier: GO:0005148
Parent terms: is a cytokine receptor binding
Aspect: molecular function
Evidence codes: IBA biological aspect of ancestor; IDA direct assay; IPI physical interaction; TAS traceable author statement

Genes annotated directly (2):
- GH1 (growth hormone 1): enables, IDA PMID:10890569; IPI with PRLR PMID:7984244
- PRL (prolactin): enables, TAS PMID:10854700; IBA
